Cell type: Interneurons
Species: Homo sapiens
Database: PanglaoDB
Organ: Brain
Germ layer: Ectoderm

Canonical markers (49):
- VSX2 (visual system homeobox 2)
- CRH (corticotropin releasing hormone)
- LHX1 (LIM homeobox 1)
- GRIN2D (glutamate ionotropic receptor NMDA type subunit 2D)
- CCK (cholecystokinin)
- ADGRL2 (adhesion G protein-coupled receptor L2)
- DLX2 (distal-less homeobox 2)
- EVX1 (even-skipped homeobox 1)
- DLX1 (distal-less homeobox 1)
- SEMA3E (semaphorin 3E)
- PRKCG (protein kinase C gamma)
- NDNF (neuron derived neurotrophic factor)
- GRM1 (glutamate metabotropic receptor 1)
- PNOC (prepronociceptin)
- EN1 (engrailed homeobox 1)
- CALB2 (calbindin 2)
- PAX2 (paired box 2)
- RGS10 (regulator of G protein signaling 10)
- HTR3A (5-hydroxytryptamine receptor 3A)
- PDE1A (phosphodiesterase 1A)
- CXCL14 (C-X-C motif chemokine ligand 14)
- ARX (aristaless related homeobox)
- NXPH1 (neurexophilin 1)
- LHX3 (LIM homeobox 3)
- TACR1 (tachykinin receptor 1)
- NOS1 (nitric oxide synthase 1)
- PTPRO (protein tyrosine phosphatase receptor type O)
- SLC5A7 (solute carrier family 5 member 7)
- OPRM1 (opioid receptor mu 1)
- NPY (neuropeptide Y)
- CHAT (choline O-acetyltransferase)
- ISL1 (ISL LIM homeobox 1)
- PVALB (parvalbumin)
- CRHR1 (corticotropin releasing hormone receptor 1)
- GABRA5 (gamma-aminobutyric acid type A receptor subunit alpha5)
- CCN3 (cellular communication network factor 3)
- GDA (guanine deaminase)
- LHX5 (LIM homeobox 5)
- LHX6 (LIM homeobox 6)
- CPNE5 (copine 5)
- VIP (vasoactive intestinal peptide)
- PAX6 (paired box 6)
- GAD1 (glutamate decarboxylase 1)
- CALB1 (calbindin 1)
- KCNIP2 (potassium voltage-gated channel interacting protein 2)
- SST (somatostatin)
- ETV1 (ETS variant transcription factor 1)
- RELN (reelin)
- DLX5 (distal-less homeobox 5)

Other markers (168):
INAFM1, SURF1, SYT7, TCEAL3, CACNA1I, RAB15, GABBR2, ILDR2, NBEA, ADGRA1, CCDC136, ZDHHC22, SCRT1, RGMA, BACE1, SYNPR, FRYL, HSPA12A, CACNG7, DEPTOR, PSD3, FRRS1L, PACSIN1, ZIC4, NAT14,
ABCC5, AGAP1, NMB, GAL, SLC17A6, SCAMP1, RAMP3, SLC17A7, NCALD, SPTY2D1, HIVEP2, RAB26, TH, FGF12, VGF, CLDN9, NRSN2, SHOX2, CALN1, TMEM163, CASK, DZANK1, PTPN4, PDP1, DLGAP1,
CDK17, PCSK2, TRIM9, SPOCK3, ABR, NTNG1, CDH4, GNG4, IGSF21, SHISA9, CHST1, ACBD5, PRKCB, CCN2, CHN1, EID2, DDN, PARM1, LYNX1, NXPH4, GABRA4, SLC16A1, PCP4L1, SCN2B, SYN1,
KCNQ5, HLF, L1CAM, FAM81A, GATA2, CPLX1, VLDLR, KCNC2, FBXW11, ISCA1, FBXO11, AKAP8L, ARHGAP21, CGA, RORB, DNAJC6, CAMK4, SRGAP1, EML5, DNM3, KCNK9, SRGAP3, NEFM, NRGN, PTPN3,
NRN1, TRH, SHISA8, PDE4A, ADCY1, POU2F2, CAMK2A, ATG12, SYT13, DISP2, ADCY8, OXR1, AAK1, APOC3, DHRS3, NPTXR, AQP4, PLCB4, CDHR1, KCNC1, PRKCD, TIMELESS, LY6G6E, IDS, ADORA2A,
LPGAT1, CACNB1, HAP1, TMEM132D, LYPD1, PITX2, CACNA1E, CAMKV, RORA, ADARB1, SLC12A5, SHISA6, ACSL4, ZDHHC17, RGS7BP, RAB3B, PCBP3, KCNA2, ELMO1, SV2B, GRIA4, LMO3, CDKL5, DCAF7, TSHB,
SLC22A15, BRINP1, CACNG2, LINGO1, NRIP3, RPRML, FCHSD2, KCNMA1, SLC36A1, PITX1, ABAT, PIANP, HPCAL4, EOMES, MAGEE1, RGS17, SCN8A, PCF11
